# Tristetraprolin (TTP ZFP36) binds and destabilizes mRNA

Organism: Homo sapiens
Source: miEAA, miRPathDB Reactome mature

microRNAs (5):
hsa-miR-24-3p hsa-miR-4720-5p hsa-miR-4765 hsa-miR-4799-3p hsa-miR-5588-5p
